Factor: Dnmt1 (DNA methyltransferase 1)
Species: Mus musculus
Database: ChIP-Atlas target genes
Method: ChIP-seq peaks within 1 kb of the transcription start site, averaged over public experiments; at most 1,000 genes are listed

Genes ranked by mean peak score (481):
Oasl1, Asmt, Vmn2r4, Crebzf, Rps29, Sspn, Dffb, Fus, Ddx6, Taf15, Lrpprc, Hjurp, A730008H23Rik, Gorasp2, Dedd, Napa, Ppm1l, Ccdc9, Npm2, Dgat2, Nfat5, Syncrip, Stpg2, Sfi1, Map7d1,
Cltc, Trrap, Zfp619, Mrps35, Atg101, Fitm2, Ddx59, Vps4a, Otud6b, Ccdc126, Slc25a3, Ist1, Dnajb1, Cd47, Wdr36, Vcf2, Rpl9, Lias, Phrf1, Nsmce1, Dux, Scn8a, Gmfb, Trp53inp2, Atxn2l,
Islr2, Ints9, Hmbox1, Cnot6, Elp1, Abitram, Flcn, Rbm27, Sltm, Oxsm, Ngly1, Gbe1, Tmx4, Nsfl1c, BC005537, Ss18, Pemt, Nr1d2, Ctnnbl1, Rxylt1, Rdm1, Rab11a, Atp1b3, Selenos, Rbm33,
Man2c1, Washc2, Nbn, Dguok, Ube2b, Sod2, Slc25a38, Opn3, Esyt2, Capn7, Zfp433, Tia1, Sp3, Gm32687, Srd5a3, Papss1, Ctdp1, Dync2i2, Rcbtb1, Pygo2, Pdk1, Chrac1, Zfp119b, Zfp119a, Phospho2,
Cfap210, Rpl39, Polg, Epb41l4a, Polr3e, Myo6, Hint3, Rfc4, Pik3r3, Orc4, Mterf1a, Mbd5, Aco1, Tmem260, Prelid3b, Anapc4, Rpl23, Rbm39, Prkdc, Mcm4, Map2k2, Hdac2, Snrpe, Nol8, Mafa,
Dpp8, Cenpp, Trmt10a, Ruvbl2, Mttp, Mrpl55, Impdh2, Gys1, Ccdc85c, Ascc1, Anapc16, Zfp560, Xrn2, Washc4, Selenow, H4c11, Alg14, Ptpn2, Impact, Btf3, Taf4, Rhbdd3, Rfk, Nsmce3, Mfn1,
H3c7, Ewsr1, Pts, Med28, Cul5, Ubxn2b, Smim12, Rps8, Ints13, Fgfr1op2, C1d, Zbtb49, Wdsub1, Usp16, Sec61g, Sec61a2, Ppil4, Lyar, Wbp11, Myl12a, Dtd1, Calm1, BC049715, Vwa8, Tpgs1,
Tchp, Snapc1, Smyd3, Mrpl1, Ltv1, Ddx20, Ciao3, Rab10, Pcif1, Mpc2, Dcaf6, Cst3, Cln8, Tmem254, Kif11, Fdxacb1, Etnk1, Dpysl2, Cfap68, Ywhag, Tmco1, Polr3b, Ndufa10, Klhl24, Imp3,
Drosha, Avl9, Atf4, Anapc10, Adprh, Abce1, 6030458C11Rik, Tox4, Rab2b, Pttg1ip, Sap130, R3hcc1, Prkar2b, Fkbp3, Dcaf10, AW209491, Sf3b3, Rrn3, Nipa2, Lta4h, Irak1bp1, Fam227b, Dtwd1, Cog4, Ate1,
Vcpkmt, Ttc32, Tmem87a, Tmem222, Slc35b2, Rpl23a, Rbm25, Ptdss1, Mterf3, Maz, Lrch3, Lancl2, Ganc, Cpsf6, Chd1l, Cct8, Vps26c, Utp18, Ubn1, Tmem123, Ssbp2, Smim10l1, Sgo1, Rrp15, Nabp1,
Mbtd1, Kif5b, Glyr1, Dhx16, Atxn7l3b, Ppp2r2a, Mnd1, Ddost, Arhgap12, Zfp963, Zbtb46, Top1, Rraga, Rps26, Rita1, Polr3g, Pole3, Pigg, Parp2, Msl2, Mblac2, Katnbl1, Ddx54, Cacng2, Atp2c1,
4933430I17Rik, Tm9sf2, Rrp1, Rcn2, Pigx, Iba57, Frg2f1, Foxj3, Erc1, Cep19, Arcn1, A430005L14Rik, Zfp219, Slain2, Raly, Naxd, Hps3, Canx, Cand1, Utp14b, Rps17, Pcca, Diablo, Acsl3, Pdia3,
P2rx4, Nfkb2, Mcph1, Mcm7, Higd1a, Gm5784, Gm13290, Gm13289, Gm13285, Catsper2, Ap4m1, Suclg1, Rps14, Emc7, Dhx8, Tmf1, Mars2, Glg1, Cfdp1, Atp6v0c, Adsl, Trmt10c, Tmem9b, Serinc1, Rasgef1b,
Pole4, Med11, Ikzf5, Acadsb, Zfp213, Trub2, Sdr39u1, Mob1a, Mib2, Gpr137b, Fibin, Zfand3, Sertad2, Lpcat4, Ccdc124, Ufsp2, Thrap3, Dynlt2b, Ppp6r1, Osbpl9, Dnajc9, Dhps, Cstf2t, Commd8, Cfap96,
Lcorl, Exoc2, Atf7ip, Akirin1, Slc25a32, Lonp1, Dcaf13, Catsperd, Bloc1s1, Uqcc6, Taok2, Srsf2, Snx21, Saysd1, Rpn2, Rpl12, Psmd7, Noct, Nme1, Mroh8, Mfsd11, Lrsam1, Cmc2, Cenpn, Zfp1006,
Zbtb35, Tmem42, Ipp, Dnal4, Usp35, Trim65, Ncln, Mon1b, Lsg1, Kctd21, Grk5, Srsf11, Mtmr10, Mtif2, Hlcs, Fam219a, Dnai1, Atp6v0e, Amdhd2, Rbm22, Ccdc38, Bbc3, Amdhd1, Ufl1, Lyset,
Moap1, Llph, Cutc, Cox15, Cmtr1, Cmc1, Mrpl44, Ints7, Dtl, Wdr37, Sfswap, Poc5, Nfyc, Morc3, AI413582, Ulk3, Rsad1, Rps27l, Rhot1, Lrp11, Cox5a, Spice1, Scyl2, Rps23, Stat3,
Rhob, Nphp4, Mrpl4, Kcnab2, Fmnl3, Wdr45b, Nop14, Grk4, Strn, Slc39a13, Nudt5, H2bc12, H2ac12, Esco1, Cdc123, Bbln, Rala, Kdg4, Mms22l, Mapk14, Iqch, Denr, Aagab, Tmem250, Rmi1,
Nudcd3, Micu3, Hnrnpk, Nup214, H2ac19, H2ac18, Elovl5, Smarca5, Mrpl23, Ccdc149, Rps3a1, Ola1, Ercc6l2, Tcta, Rhoa, H3c15, H3c14, Rnf14, Rpf1, Zbtb18, Kit, Rasal1, Pparg, Tcf21, Rgs10,
Reln, Socs1, Nr4a1, Hgf, Cdh1, Spry2
